# Trigeminal_nerve

Organism: Homo sapiens
Source: Enrichr library Jensen TISSUES
Set type: genes or proteins expressed in a tissue or cell type
Resource: http://tissues.jensenlab.org/

Genes (31):
- ARTN (artemin)
- CACNA1A (calcium voltage-gated channel subunit alpha1 A)
- CHAT (choline O-acetyltransferase)
- EIF2AK3 (eukaryotic translation initiation factor 2 alpha kinase 3)
- ESS2 (ess-2 spliceosome associated protein)
- FAT1 (FAT atypical cadherin 1)
- FOS (Fos proto-oncogene, AP-1 transcription factor subunit)
- GATD3 (glutamine amidotransferase class 1 domain containing 3)
- GYPC (glycophorin C (Gerbich blood group))
- KCNK18 (potassium two pore domain channel subfamily K member 18)
- MBD1 (methyl-CpG binding domain protein 1)
- MT-TC (mitochondrially encoded tRNA cysteine)
- NGF (nerve growth factor)
- NTF3 (neurotrophin 3)
- NTF4 (neurotrophin 4)
- NTRK1 (neurotrophic receptor tyrosine kinase 1)
- NTRK3 (neurotrophic receptor tyrosine kinase 3)
- OPRM1 (opioid receptor mu 1)
- OST4 (oligosaccharyltransferase complex subunit 4, non-catalytic)
- P2RX3 (purinergic receptor P2X 3)
- PENK (proenkephalin)
- POU4F1 (POU class 4 homeobox 1)
- PVALB (parvalbumin)
- SEMA3A (semaphorin 3A)
- SHPK (sedoheptulokinase)
- SLC17A7 (solute carrier family 17 member 7)
- SST (somatostatin)
- TRPA1 (transient receptor potential cation channel subfamily A member 1)
- TRPM8 (transient receptor potential cation channel subfamily M member 8)
- TRPV1 (transient receptor potential cation channel subfamily V member 1)
- TRPV2 (transient receptor potential cation channel subfamily V member 2)
